GO term: CURI complex
Species: Gallus gallus
Database: Gene Ontology annotations
Description: A protein complex that is involved in the transcription of ribosomal genes. In Saccharomyces this complex consists of Ckb2p, Utp22p, Rrp7p and Ifh1p.
Identifier: GO:0032545
Parent terms: is a nuclear protein-containing complex
Aspect: cellular component
Evidence codes: IBA biological aspect of ancestor

Genes annotated directly (2):
- NOL6 (nucleolar protein 6): part of, IBA
- RRP7A (ribosomal RNA processing 7 homolog A): part of, IBA
